Organism: Mus musculus
Source: miEAA, GO Annotations indirect mature

microRNAs (32):
- mmu-miR-1192
- mmu-miR-122-5p
- mmu-miR-124-3p
- mmu-miR-129-1-3p
- mmu-miR-129-2-3p
- mmu-miR-17-5p
- mmu-miR-1896
- mmu-miR-1960
- mmu-miR-203-3p
- mmu-miR-298-5p
- mmu-miR-3064-5p
- mmu-miR-3085-3p
- mmu-miR-3087-3p
- mmu-miR-3093-3p
- mmu-miR-324-3p
- mmu-miR-329-3p
- mmu-miR-340-5p
- mmu-miR-342-5p
- mmu-miR-3470b
- mmu-miR-3473c
- mmu-miR-3473d
- mmu-miR-362-3p
- mmu-miR-362-5p
- mmu-miR-466f-3p
- mmu-miR-466i-3p
- mmu-miR-467f
- mmu-miR-495-3p
- mmu-miR-501-5p
- mmu-miR-5101
- mmu-miR-674-5p
- mmu-miR-713
- mmu-miR-741-3p

microRNA set: lysophospholipase activity (GO:0004622)
